peripheral cell
Drosophila melanogaster, Alliance of Genome Resources curated wild-type expression

A cell in the larval midgut and early pupal midgut that extends its processes around the midgut imaginal islands (Mathur et al., 2010). These cells are formed at late second larval instar, usually by the first, asymmetric, division of an adult midgut progenitor cell (AMP) (Mathur et al., 2010). There is usually one peripheral cell per imaginal island (Mathur et al., 2010). These cells undergo apoptosis shortly after pupariation (0-2h APF) and do not contribute to the adult midgut (Mathur et al., 2010). Peripheral cells act as a niche for AMPs to keep them undifferentiated until metamorphosis (Mathur et al., 2010).

Identifier: FBbt:00110875
Synonyms: niche peripheral cell; PC; transient pupal midgut cell
Parent terms: is a embryonic/larval midgut cell; part of midgut imaginal island

Genes expressed here (1):
- Su(H) (Suppressor of Hairless): (third instar larval stage, in situ reporter) PMID:20681020
